Organism: Mus musculus
Source: miEAA, NPInter mature

microRNAs (8):
mmu-miR-29b-3p, mmu-miR-509-3p, mmu-miR-770-3p, mmu-miR-29c-3p, mmu-miR-673-3p, mmu-miR-29a-3p, mmu-miR-760-3p, mmu-miR-764-3p

microRNA set: Brpf1
